# protein kinase inhibitor activity

Organism: Danio rerio
Source: Gene Ontology annotations
Aspect: molecular function
Evidence codes: IBA biological aspect of ancestor; IEA electronic annotation; ISS sequence or structural similarity

Binds to and stops, prevents or reduces the activity of a protein kinase.

Genes annotated directly (3):
- smcr8b (Smith-Magenis syndrome chromosome region, candidate 8b): enables, ISS
- camk2n1b (calcium/calmodulin dependent protein kinase II inhibitor 1b): enables, IEA
- camk2n1a (calcium/calmodulin dependent protein kinase II inhibitor 1a): enables, IEA

Genes annotated directly: enables, IBA (5):
spry4, cdkn1a, sh3bp5a, prkrip1, pak1ip1

Further genes annotated to more specific terms (16):
cdkn1ba, cdkn1cb, cdkn2, deptor, hexim1, inka1a, inka1b, inka2, pkia, pkib, pkig, prex2, prkar1aa, prkar2aa, prkar2b, si:dkeyp-97e7.9

Identifier: GO:0004860
Parent terms: is a kinase inhibitor activity; is a protein kinase regulator activity
Child terms with annotated genes: protein serine/threonine kinase inhibitor activity (19)
